ceratobranchial 1 cartilage
Danio rerio, Alliance of Genome Resources curated wild-type expression

Ceratobranchial cartilage that forms between hypobranchial 1 and epibranchial 1.

Identifier: ZFA:0001520
Parent terms: is a ceratobranchial cartilage; part of pharyngeal arch 3 skeleton
Aspect: zebrafish anatomy

Genes expressed here (7):
- gnav1 (guanine nucleotide binding protein (G protein) alpha v1): (Larval:Protruding-mouth, RNA in situ) PMID:38727814
- adarb1a (adenosine deaminase RNA specific B1a): (Larval:Protruding-mouth, RNA in situ) PMID:24818983
- hdac4 (histone deacetylase 4): (Larval:Protruding-mouth, RNA in situ) PMID:30643696
- brpf1 (bromodomain and PHD finger containing, 1): (Larval:Protruding-mouth, RNA in situ) PMID:26500251
- eif3ea (eukaryotic translation initiation factor 3, subunit E, a): (Larval:Day 4, immunohistochemistry) PMID:17895999
- runx2b (RUNX family transcription factor 2b): (Hatching:Pec-fin, RNA in situ) PMID:19488987; (Hatching:Long-pec, RNA in situ) PMID:19488987
- sox9a (SRY-box transcription factor 9a): (Larval:Protruding-mouth, RNA in situ) PMID:30424580
